# ZNF276 (zinc finger protein 276)

Organism: Homo sapiens
Source: ChEA3 tissue library, ovary
Content: genes co-expressed with the factor in samples of this tissue

Co-expressed genes (300):
SMO, ZNF423, ANO8, POU5F1P4, GGTLC2, KRTAP3-2, RP11-330H6.5, BACH2, APBB3, RTL8A, MYLK4, RP11-702F3.2, KRTAP3-3, KRTAP16-1, EVPL, CICP26, MC3R, CAMK2N1, TAF6, MTATP6P7, RNF7P1, GPHB5, FP325331.1, RP11-822E23.5, CEP170B,
HSPB6, UTP3, RP11-485B17.9, ST6GALNAC2P1, KASH5, AKAP8, RP11-165N19.2, C11orf24, TIMM29, TOB2, PPP2R2B, HM190170.1, POM121C, RP11-414C16.1, GPAA1P2, TBC1D4, TIMD4, PHETA1, TMEM145, DTX2P1, NPAP1P6, DENND2C, BRPF1, AL138479.3, GATA1,
ANAPC2, TYK2, RP13-150K15.1, LMTK2, ARRB2, CTC-281F24.3, DNAJC5, OSBPL7, C9orf50, DUX4, ZNF335, MAMDC4, RABEP2, BRF1, ANO9, DNAH1, DOK4, TEDC1, CHST12, TESK1, ACAP3, RFX2, JMJD4, TNK2, OR51S1,
IFFO2, RP11-822E23.6, DOK6, ANKLE2, PLIN5, LASP1NB, KRT13, CCDC7, AGRP, SEMA4C, TNFRSF25, MARCHF3, ZNF513, ABCA2, RP11-192C21.1, MAPK10, DGKQ, ANKRD20A11P, EIF4ENIF1, ARIH1, MTSS2, ADRB3, SBNO2, PCNX3, CPNE6,
JAKMIP2, RMDN3, ZNF703, NPEPL1, FAM167A, B4GALT7, SGCA, WDR24, CDH8, EN2, VPS51, LIMD1, TBCD, OBSCN, SPDYE5, RP11-872D17.8, RUSC1, SYTL1, SPG7, LCNL1, PIGQ, DPYSL5, LLGL1, WFS1, SBF1,
DCAF15, ZBTB45, ADAT2, NEURL4, MAP2K7, CHTF18, D2HGDH, B4GALNT4, RALGDS, RP11-342F17.1, MICALL2, METTL13, KLHDC4, INO80E, MIB2, POM121L9P, RHBDF1, DMPK, EFEMP2, NCDN, SLC9A1, EP400, MEGF6, LRPAP1, CTD-2192J16.24,
SH3TC1, ZC3H7B, EIF4H, TYMP, RP13-128O4.3, GMPPB, PRKCZ, EVA1B, TTYH3, RP11-313E19.1, RTEL1-TNFRSF6B, PHRF1, MYO9B, VSNL1, YJU2B, ZNF618, IDUA, MATCAP1, SNED1, NOTCH1, SALL4P5, GGT8P, AGAP3, ZSCAN25, MAN2C1,
KCNT1, GLI4, RGS12, CARINH, CXXC1, TMEM39B, SETD1B, SGSM3, TELO2, CDK10, INTS1, TMEM204, ZNF707, CALM2P2, SIGLEC14, DNM1, PLXNB2, MRPL53, FZR1, GRAMD1C, SPOPL, TMC5, OR1K1, ULK1, UCK1,
ZSWIM4, TNFRSF1A, STAB1, DGKA, CTDP1, BRD4, VPS18, STK11, PARP10, LEMD2, MUC4, HDAC10, TMEM201, HCFC1, ARHGAP4, RPTOR, RPL18AP2, LONP1, MED16, ZNF778, JAG2, CICP14, AMDHD2, ABC13-47488600E17.1, TMEM8B,
PLEKHF1, LPO, PACS2, PCGF3, GAK, KLHL21, PKD1P1, DDX41, DPRXP6, ADGRE5, RNF44, TAF1C, TRPM5, WDR4, YY1P1, RASSF1, ZC3H4, FBXL14, CC2D1A, NCKAP1L, TOP3B, MAU2, SART1, KDM4B, TNS2,
VWF, RP11-384K6.6, RP11-666F17.2, UBAP1L, NBL1, FOXK1, ACACB, AJM1, TBC1D22A, DHH, LMTK1, ZNF526, TPPP, UNKL, CDK5, ANKRD13D, PNPLA6, VEGFB, ATP13A1, E4F1, WDR86, LRP5, LRP3, CTD-2616J11.11, GRK2,
TOM1, SRCAP, SSPOP, PTPN23, SPATA20, DOCK6, IGF2, LZTR1, TSC2, ARVCF, INTS11, RXRA, PARP3, CAMKK2, PYCARD, GPR153, AMBRA1, WDR13, ACTR1B, SHANK3, AC127070.1, STAG3L2, SCRN2, CD40, ARFRP1
